HR (Homo sapiens): relations recorded in curated interaction databases

HR interacts with ABHD11 (IntAct) [PMID 32296183]; ACTMAP (IntAct/BioGRID) [PMID 32296183]; AMMECR1 (IntAct/BioGRID) [PMID 32296183]; ATP23 (IntAct/BioGRID) [PMID 32296183]; CFAP68 (IntAct/BioGRID) [PMID 32296183]; CNFN (IntAct/BioGRID) [PMID 32296183]; CSTA (IntAct/BioGRID) [PMID 24981860]; CYSRT1 (IntAct/BioGRID) [PMID 32296183]; ESR2 (IntAct) [PMID 21182203]; FAM168A (IntAct/BioGRID) [PMID 32296183]; GEMIN4 (IntAct/BioGRID) [PMID 32296183]; HDAC1 (BioGRID/HPRD) [PMID 11641275, 19819974]; HDAC2 (BioGRID) [PMID 11641275]; HDAC3 (BioGRID/HPRD) [PMID 11641275]; HDAC5 (BioGRID/HPRD) [PMID 11641275]; HMGB1 (HPRD) [PMID 11748221]; HOXA1 (IntAct/BioGRID) [PMID 32296183]; IGLC1 (IntAct/BioGRID) [PMID 24981860]; INCA1 (IntAct/BioGRID) [PMID 32296183]; IQGAP3 (IntAct/BioGRID) [PMID 24981860]; KLHL20 (BioGRID) [PMID 32296183]; KRTAP11-1 (IntAct/BioGRID) [PMID 32296183]; KRTAP13-2 (IntAct/BioGRID) [PMID 32296183]; KRTAP15-1 (IntAct/BioGRID) [PMID 32296183]; KRTAP3-1 (IntAct/BioGRID) [PMID 32296183].
HR interacts with KRTAP3-3 (IntAct/BioGRID) [PMID 32296183]; KRTAP6-3 (BioGRID) [PMID 32296183]; MGAT5B (BioGRID) [PMID 32296183]; NPM1 (BioGRID) [PMID 20211142]; PLA2G10 (IntAct/BioGRID) [PMID 32296183]; PML (BioGRID) [PMID 20211142]; PPP2CB (IntAct/BioGRID) [PMID 24981860]; PPP2R1A (IntAct/BioGRID) [PMID 24981860]; PPP2R2A (IntAct/BioGRID) [PMID 24981860]; PRKCA (BioGRID) [PMID 27355563]; RARA (IntAct/BioGRID) [PMID 20211142]; RARB (IntAct/BioGRID) [PMID 20211142]; RBP3 (IntAct/BioGRID) [PMID 32296183]; SERPINC1 (IntAct/BioGRID) [PMID 24981860]; SPAG8 (IntAct/BioGRID) [PMID 32296183]; SPRY3 (IntAct/BioGRID) [PMID 32296183]; TBL1X (IntAct/BioGRID) [PMID 20211142]; TBL1XR1 (IntAct/BioGRID) [PMID 24981860]; THRA (BioGRID) [PMID 11641275]; TOP3B (BioGRID) [PMID 35748872]; TP53 (BioGRID) [PMID 27355563]; TRIM27 (IntAct/BioGRID) [PMID 20211142]; TSC1 (IntAct/BioGRID) [PMID 32296183]; VDR (IntAct/BioGRID/HPRD) [PMID 12847098, 20512927]; YPEL3 (BioGRID) [PMID 32296183].
HR interacts with ZMYND12 (IntAct/BioGRID) [PMID 32296183].